Organism: Homo sapiens
Source: ChEA3 tissue library, cervix
Content: genes co-expressed with the factor in samples of this tissue

Co-expressed genes (300):
CHIAP1, HPRT1P3, RP11-23B5.2, RP11-107G24.3, RP11-510M2.4, AP000351.13, RP11-351I24.3, CRYGC, KRT18P58, AC012078.2, AP000344.4, RP11-7G12.2, RPSAP22, DGAT2L7P, GAPDHP16, API5P1, RP11-318C24.1, CICP17, SPANXB1, MT-ND1, AC091180.1, AC012354.8, XXCOS-LUCA11.5, RP11-655M14.14, ZFP57,
SERBP1P6, AC006355.3, RP11-670E13.3, BRI3P1, RP5-972B16.2, SPEM2, OR2B7P, CREB3L1, KLHL38, GPR25, MRPL57P3, HMGN1P12, RP11-20D14.4, AF186192.5, RP11-19N8.2, RP11-19G24.2, ENPP7P6, RP11-187C18.4, SDHCP2, RP6-218J18.2, RP1-159A19.3, PSMC1P3, RP11-152F13.10, HMGN1P3, SPATA3,
SLC25A6P4, RP11-684B2.3, ERICH4, GRAMD4P8, RP5-875H3.2, GNG13, AKAP8P1, BPIFA4P, DMRTC2, RPL26P30, SERPINC1, RAD51L3-RFFL, ECEL1P2, MARK2P6, HMGN2P7, EIF4EBP1P1, RP3-355L5.3, VN1R42P, ALLC, RP11-178L8.4, RPS26P8, RP11-485M7.1, GDPD4, SAPCD2P3, TMEM151B,
OR10A3, RP11-460I13.6, BCRP7, PRSS3P4, DGKZP1, KCNK7, AC005559.3, RP4-559A3.7, RP11-114H7.1, BTN1A1, RP11-927P21.4, ZNF676, GAD2, CTB-54O9.9, HMGN1P15, PVRIG2P, SYT10, RP11-235E17.5, XXBAC-B562F10.12, RP5-1142J19.2, ASS1P12, TRGV9, KMT5AP1, LLNLR-304A6.2, GLYATL3,
ZNF296, AMIGO3, PIP5K1P1, EIF4BP6, RPS26P31, CBX8, FAM174C, EIF3LP3, RP11-321N4.5, EIF3LP2, UBQLN4P1, IRX3, PLCZ1, RPS26P47, RP1-85D24.1, HSFY1, RPL29P11, CH507-42P11.2, HEY2, DPY19L2P5, RP11-1134I14.2, GS1-304P7.2, TLX3, RPS26P15, AC005777.3,
GPS2P2, GALR2, SLC6A19, RPRM, KIF4B, CFL1P2, RP11-479O9.3, RPS15, RP11-125F14.2, CPLX1, RP4-613B23.5, EIF4A1P7, RAP2CP1, RP11-471L13.3, TVP23CP2, PAX1, RTN4RL2, MAGEB6, TFPT, MYL11, CTAG1B, MTND5P15, PLA2G2F, POU3F2, CBFA2T3,
SNCG, RP11-2C24.5, TMEM89, AC096582.9, EIF4A3, SFTA3, ATP6V0C, CTD-2550O8.5, ISL2, PRAMEF19, HUS1B, ZNF777, PLK5, DRD4, NHLH1, RP11-603B24.2, RTN4RL1, RTN4R, POM121B, RP11-307I2.1, CTD-2224J9.8, MTCO3P11, DNAJB8, DDX54, SLC34A1,
RPS2P35, RP11-77K12.1, RP11-511H9.3, GET3, ZNF628, POLR2F, CYP2A7, CYP2A6, ZNF574, IGHVII-44-2, RP11-760D2.13, KCNG2, RPL5P35, BCAS2P2, RP11-80H5.5, RP11-460N20.4, RP4-612B18.3, MYL7, CTRL, FSCN1, NAT8, CTAG1A, CLDN24, CCNP, RP11-28B23.1,
AC016629.7, CHIA, H1-9P, AP000275.65, ERG, YBX1, CBX4, PIK3R2, SPMIP3, WBP1LP2, ZIC2, CCDC107, C1orf53, MAPK4, KRTAP5-1, PTMS, DHRSX, MSLNL, AC005077.14, SDF2L1, CLPTM1, GSK3A, SART1, PES1, SRP68P2,
CTAG2, PHF23, BYSL, RP11-20I23.1, SIX2, FOXA1, RTL8C, CACNB2, ERF, DLX1, RAB5C, BARX1, CCDC172, SLC39A3, LRRC55, AC073150.6, IGLVIVOR22-2, DOHH, ZNF428, CSAG1, PRG2, POLR2L, PPP1R14A, NYX, AP2S1,
AC129492.1, CHCHD6, DLX2, RP11-157F20.1, TESK1, DUSP8, HMGA1P2, KLF18, CSAG4, FRAT2, CTU1, IRX5, SF3A1, EXOSC4, RP5-862P8.3, PRPF3, RP11-667M19.4, SAP25, ARHGDIA, CCDC166, EIF5A, LRIT3, GRINA, MPRIPP1, CCDC124,
PRRX2, TDRD10, RP13-279N23.2, ALKBH7, RRS1, CTD-2134P3.2, C19orf53, TRIM26, DCLRE1CP1, NICOL1, RP11-638I8.1, MAP1LC3BP1, RP11-989E6.11, C22orf42, AC006011.4, PYY, RP13-672B3.2, GJC2, GJD3, RANBP3, TECRP1, CLTB, RP11-261C10.7, ANKRD26P1, CDKN2A

Transcription factor: ATOH1 (atonal bHLH transcription factor 1)
